# AADN04003906.1

Organism: Gallus gallus
Source: miEAA, miRBase Chromosomes mature

microRNAs (2):
gga-miR-3594-3p gga-miR-3594-5p
